# collecting duct development

Organism: Gallus gallus
Source: Gene Ontology annotations
Aspect: biological process
Evidence codes: IEA electronic annotation

The process whose specific outcome is the progression of a collecting duct over time, from its formation to the mature structure. The collecting duct responds to vasopressin and aldosterone to regulate water, electrolyte and acid-base balance. It is the final common path through which urine flows before entering the ureter and then emptying into the bladder.

Genes annotated directly (1):
- NOTCH1 (notch 1): involved in, IEA

Further genes annotated to more specific terms (4):
AQP2, PKD1, PTCH1, SHH

Identifier: GO:0072044
Parent terms: is a tube development; is a animal gross anatomical part developmental process; part of kidney development
Child terms with annotated genes: metanephric collecting duct development (4)
